oxidoreductase activity, acting on the aldehyde or oxo group of donors
Pseudomonas aeruginosa PAO1, Gene Ontology annotations

Catalysis of an oxidation-reduction (redox) reaction in which an aldehyde or ketone (oxo) group acts as a hydrogen or electron donor and reduces a hydrogen or electron acceptor.

Identifier: GO:0016903
Parent terms: is a oxidoreductase activity
Child terms with annotated genes: oxidoreductase activity, acting on the aldehyde or oxo group of donors, NAD or NADP as acceptor (36); oxidoreductase activity, acting on the aldehyde or oxo group of donors, disulfide as acceptor (6); oxidoreductase activity, acting on the aldehyde or oxo group of donors, with a quinone or similar compound as acceptor (2)
Aspect: molecular function
Evidence codes: IBA biological aspect of ancestor

Genes annotated directly (3):
- PA1931 (ferredoxin): enables, IBA
- PA1932 (hydroxylase molybdopterin-containing subunit): enables, IBA
- PA4620 (hypothetical protein): enables, IBA

Further genes annotated to more specific terms (44):
- betA (choline dehydrogenase)
- PA0366 (coniferyl aldehyde dehydrogenase)
- asd (aspartate-semialdehyde dehydrogenase)
- PA1027 (aldehyde dehydrogenase)
- sucA (2-oxoglutarate dehydrogenase subunit E1)
- wbpK (NAD-dependent epimerase/dehydratase)
- PA2125 (aldehyde dehydrogenase)
- gap
- hpcC (5-carboxy-2-hydroxymuconate semialdehyde dehydrogenase)
- PA3001 (glyceraldehyde-3-phosphate dehydrogenase)
- fdhA (glutathione-independent formaldehyde dehydrogenase)
- PA0219 (aldehyde dehydrogenase)
- betB (betaine aldehyde dehydrogenase)
- bkdA1 (2-oxoisovalerate dehydrogenase subunit alpha)
- adhC (alcohol dehydrogenase)
- mmsA (methylmalonate-semialdehyde dehydrogenase)
- argC (N-acetyl-gamma-glutamyl-phosphate reductase)
- hemA (glutamyl-tRNA reductase)
- PA1253 (semialdehyde dehydrogenase)
- putA (bifunctional proline dehydrogenase/pyrroline-5-carboxylate dehydrogenase)
- proA (gamma-glutamyl phosphate reductase)
- exaC (NAD+ dependent aldehyde dehydrogenase ExaC)
- PA2108 (thiamine pyrophosphate protein)
- PA3504 (aldehyde dehydrogenase)
- PA4631 (hypothetical protein)
- epd (D-erythrose 4-phosphate dehydrogenase)
- PA3116 (aspartate-semialdehyde dehydrogenase)
- bkdA2 (2-oxoisovalerate dehydrogenase subunit beta)
- PA4899 (aldehyde dehydrogenase)
- PA5312 (aldehyde dehydrogenase)
- PA4189 (aldehyde dehydrogenase)
- aruD (N-succinylglutamate 5-semialdehyde dehydrogenase)
- PA2217 (aldehyde dehydrogenase)
- PA2323 (glyceraldehyde-3-phosphate dehydrogenase)
- PA3417 (pyruvate dehydrogenase E1 component subunit alpha)
- PA4150 (dehydrogenase E1 component)
- aceE (pyruvate dehydrogenase subunit E1)
- poxB (pyruvate dehydrogenase)
- PA4073 (aldehyde dehydrogenase)
- PA4022 (aldehyde dehydrogenase)
- PA0747 (aldehyde dehydrogenase)
- PA0130 (3-oxopropanoate dehydrogenase)
- davD
- PA5343 (hypothetical protein)
